HP_CLEFT_UPPER_LIP
Homo sapiens, MSigDB 2026.2.Hs, Human Phenotype Ontology

Cleft upper lip. A gap or groove in the upper lip. This is a congenital defect resulting from nonfusion of tissues of the lip during embryonal development. [https://orcid.org/0000-0002-0736-9199]

Exact source: HP:0000204

Members (170):
PLCH1, TCTN3, YAP1, EPG5, CC2D2A, ACTB, HYLS1, TCTN2, SF3B4, PIGV, RIPK4, CTBP1, VAX1, CPLANE1, WLS, NIPBL, DLL1, SMOC1, POMT1, CRIPTO, ASXL1, DDX59, SF3B2, FRAS1, HOXD13,
GPC4, PHF8, GPC3, FGFR1, EXOC3L2, ITGA8, EFNB1, SPECC1L, KDM6A, FLNB, IFT80, FKRP, POLR1A, FGD1, LETM1, LARGE1, RET, AMER1, AMOTL1, CEP120, MASP1, B3GLCT, TGDS, RSPO2, PIGN,
ZRSR2, WDR35, SIX3, POLR1B, STIL, MSX2, MKS1, CYP26C1, RPL5, KAT5, TGIF1, MEOX1, STAG2, SMAD4, ESCO2, POLR1D, BCOR, PTCH1, H4C3, KIF7, GRIP1, DISP1, POMT2, FKTN, CDON,
NAA10, PHGDH, GJA1, COLEC11, CPLX1, SHH, KANSL1, SPOP, CHD7, WNT3, MEIS2, NODAL, TP63, GLI3, DYNC2LI1, RPS19, FGFRL1, TAPT1, POLR1C, ZSWIM6, GREB1L, MED12, DDX3X, FZD2, RAI1,
CILK1, TMCO1, HYAL2, GLI2, PIGB, MED16, DHODH, SMO, CHUK, SMC1A, GRHL3, JUP, GAS1, TFAP2A, SLC29A3, PIGG, FREM2, LRRC7, UGGT1, LMX1B, NELFA, SMPD4, NEK1, PAX3, FGF8,
PPP2R3C, ZIC2, MAU2, TCOF1, WNT9B, DYNC2I1, IRF6, FGF20, KMT2D, SUMO1, DLX4, DYNC2I2, TBC1D32, CDH1, EVC, CCN2, SEMA3E, NUAK2, OFD1, MSX1, EVC2, INTU, PORCN, ARHGAP31, ALX3,
NECTIN1, MID1, COLEC10, DHRS3, NBN, TXNL4A, FOXC2, TAF11, PTBP1, RPGRIP1L, DYNC2H1, GFRA1, TRAPPC9, NSDHL, PROKR2, RAB5IF, NSD2, FOXH1, TBX4, GDF11
